# retromer, cargo-selective complex

Organism: Bos taurus
Source: Gene Ontology annotations
Aspect: cellular component
Evidence codes: IBA biological aspect of ancestor; IEA electronic annotation

The trimeric subcomplex of the retromer, believed to be closely associated with the membrane. This trimeric complex is responsible for recognizing and binding to cargo molecules. The complex comprises three Vps proteins in both yeast and mammalian cells: Vps35p, Vps29p, and Vps26p in yeast, and VPS35, VPS29 and VPS26A or VPS26B in mammals.

Genes annotated directly (3):
- VPS26B (VPS26, retromer complex component B): part of, IBA
- VPS26A (VPS26, retromer complex component A): part of, IBA
- VPS35 (VPS35 retromer complex component): part of, IEA

Identifier: GO:0030906
Synonyms: cargo-selective retromer subcomplex; retromer complex, inner shell; retromer CSC; retromer, cargo recognition complex; retromer, CRC
Parent terms: is a membrane protein complex; part of retromer complex
